Organism: Xenopus tropicalis
Source: Gene Ontology annotations
Aspect: biological process
Evidence codes: IBA biological aspect of ancestor

Genes annotated directly (1):
- ap3d1 (adaptor related protein complex 3 subunit delta 1): involved in, IBA

Further genes annotated to more specific terms (8):
- LOC100491227 (synaptosomal-associated protein 25)
- prrt2 (proline-rich transmembrane protein 2)
- snap23 (synaptosome associated protein 23kDa)
- snap25 (synaptosome associated protein 25kDa)
- snap29 (synaptosome associated protein 29kDa)
- stx1b (syntaxin 1B)
- stx2 (syntaxin 2)
- znf385b (zinc finger protein 385B)

GO term: synaptic vesicle membrane organization
A process that is carried out at the cellular level which results in the assembly, arrangement of constituent parts, or disassembly of the membrane surrounding a synaptic vesicle.
Identifier: GO:0048499
Synonyms: synaptic vesicle membrane organisation
Parent terms: is a membrane organization; part of endomembrane system organization
Child terms with annotated genes: synaptic vesicle fusion to presynaptic active zone membrane (8)
